# PMC8034139-12885 2021 8108 MOESM1 ESM.docx-0-ABL2 ABL2

Organism: Homo sapiens
Source: Enrichr library Rummagene kinases
Set type: gene sets mined from supplementary tables of open-access papers
Resource: https://rummagene.com/

Genes (148):
- GOLM2 (golgi membrane protein 2)
- PHYH (phytanoyl-CoA 2-hydroxylase)
- MAST1 (microtubule associated serine/threonine kinase 1)
- LETM1 (leucine zipper and EF-hand containing transmembrane protein 1)
- PDILT (protein disulfide isomerase like, testis expressed)
- KRTAP5-5 (keratin associated protein 5-5)
- ASXL2 (ASXL transcriptional regulator 2)
- FAN1 (FANCD2 and FANCI associated nuclease 1)
- CYP2A6 (cytochrome P450 family 2 subfamily A member 6)
- SH3BGR (SH3 domain binding glutamate rich protein)
- ARHGAP35 (Rho GTPase activating protein 35)
- METTL14 (methyltransferase 14, N6-adenosine-methyltransferase non-catalytic subunit)
- CYP2A13 (cytochrome P450 family 2 subfamily A member 13)
- CFAP251 (cilia and flagella associated protein 251)
- MRPL1 (mitochondrial ribosomal protein L1)
- NF1 (neurofibromin 1)
- CHEK1 (checkpoint kinase 1)
- CNTNAP5 (contactin associated protein family member 5)
- COL9A1 (collagen type IX alpha 1 chain)
- ALDH1A3 (aldehyde dehydrogenase 1 family member A3)
- ST6GALNAC1 (ST6 N-acetylgalactosaminide alpha-2,6-sialyltransferase 1)
- SEMA6A (semaphorin 6A)
- EMSY (EMSY transcriptional repressor, BRCA2 interacting)
- UBE4B (ubiquitination factor E4B)
- EXOC5 (exocyst complex component 5)
- NMI (N-myc and STAT interactor)
- DDR1 (discoidin domain receptor tyrosine kinase 1)
- MICU3 (mitochondrial calcium uptake 3)
- TMEM120B (transmembrane protein 120B)
- KLHL14 (kelch like family member 14)
- RFX3 (regulatory factor X3)
- CDK11B (cyclin dependent kinase 11B)
- CRTAM (cytotoxic and regulatory T cell molecule)
- CBR3 (carbonyl reductase 3)
- RAPGEF2 (Rap guanine nucleotide exchange factor 2)
- DHX9 (DExH-box helicase 9)
- CCNE1 (cyclin E1)
- HMCN1 (hemicentin 1)
- MUS81 (MUS81 structure-specific endonuclease subunit)
- UNC13D (unc-13 homolog D)
- PTBP3 (polypyrimidine tract binding protein 3)
- SPAG16 (sperm associated antigen 16)
- TRMT112 (tRNA methyltransferase activator subunit 11-2)
- ATP2C1 (ATPase secretory pathway Ca2+ transporting 1)
- RPTOR (regulatory associated protein of MTOR complex 1)
- PIP5K1C (phosphatidylinositol-4-phosphate 5-kinase type 1 gamma)
- FCGR3B (Fc gamma receptor IIIb)
- IGF1R (insulin like growth factor 1 receptor)
- FMNL3 (formin like 3)
- EIF4ENIF1 (eukaryotic translation initiation factor 4E nuclear import factor 1)
- CDK11A (cyclin dependent kinase 11A)
- LPCAT4 (lysophosphatidylcholine acyltransferase 4)
- CSNK1E (casein kinase 1 epsilon)
- IL27RA (interleukin 27 receptor subunit alpha)
- SF3B6 (splicing factor 3b subunit 6)
- BCL2 (BCL2 apoptosis regulator)
- TPTE (transmembrane phosphatase with tensin homology)
- TUBGCP5 (tubulin gamma complex component 5)
- DZANK1 (double zinc ribbon and ankyrin repeat domains 1)
- VAV1 (vav guanine nucleotide exchange factor 1)
- ZNF385A (zinc finger protein 385A)
- CACNA1D (calcium voltage-gated channel subunit alpha1 D)
- DNAH10 (dynein axonemal heavy chain 10)
- HAUS5 (HAUS augmin like complex subunit 5)
- FCGR3A (Fc gamma receptor IIIa)
- ZC3H7B (zinc finger CCCH-type containing 7B)
- THBS2 (thrombospondin 2)
- KRTAP5-10 (keratin associated protein 5-10)
- SIM2 (SIM bHLH transcription factor 2)
- PPP4R4 (protein phosphatase 4 regulatory subunit 4)
- GPAT2 (glycerol-3-phosphate acyltransferase 2, mitochondrial)
- LUC7L2 (LUC7 like 2, pre-mRNA splicing factor)
- KIF26B (kinesin family member 26B)
- GRIA3 (glutamate ionotropic receptor AMPA type subunit 3)
- TPTEP2-CSNK1E (TPTEP2-CSNK1E readthrough)
- SYK (spleen associated tyrosine kinase)
- ROCK1 (Rho associated coiled-coil containing protein kinase 1)
- IRS2 (insulin receptor substrate 2)
- ACSM5 (acyl-CoA synthetase medium chain family member 5)
- CNKSR2 (connector enhancer of kinase suppressor of Ras 2)
- TMTC4 (transmembrane O-mannosyltransferase targeting cadherins 4)
- TNS3 (tensin 3)
- LRRC2 (leucine rich repeat containing 2)
- TBX22 (T-box transcription factor 22)
- AHCTF1 (AT-hook containing transcription factor 1)
- OR4C6 (olfactory receptor family 4 subfamily C member 6)
- MDM2 (MDM2 proto-oncogene)
- ITPKB (inositol-trisphosphate 3-kinase B)
- P4HB (prolyl 4-hydroxylase subunit beta)
- FRG2C (FSHD region gene 2 family member C)
- MLH1 (mutL homolog 1)
- CYP2A7 (cytochrome P450 family 2 subfamily A member 7)
- TSPAN12 (tetraspanin 12)
- PLCZ1 (phospholipase C zeta 1)
- HSPA12B (heat shock protein family A (Hsp70) member 12B)
- GATA3 (GATA binding protein 3)
- HACD3 (3-hydroxyacyl-CoA dehydratase 3)
- GLYR1 (glyoxylate reductase 1 homolog)
- TERT (telomerase reverse transcriptase)
- CEACAM21 (CEA cell adhesion molecule 21)
- FRG2 (FSHD region gene 2)
- KRTAP5-2 (keratin associated protein 5-2)
- CD9 (CD9 molecule)
- KCNQ2 (potassium voltage-gated channel subfamily Q member 2)
- MYH2 (myosin heavy chain 2)
- PDCD6 (programmed cell death 6)
- ANO2 (anoctamin 2)
- XPC (XPC complex subunit, DNA damage recognition and repair factor)
- SLC2A2 (solute carrier family 2 member 2)
- NOTCH4 (notch receptor 4)
- TIMP3 (TIMP metallopeptidase inhibitor 3)
- F9 (coagulation factor IX)
- CDK6 (cyclin dependent kinase 6)
- DOCK3 (dedicator of cytokinesis 3)
- SLC45A1 (solute carrier family 45 member 1)
- PRKCD (protein kinase C delta)
- MYO3A (myosin IIIA)
- SLIT1 (slit guidance ligand 1)
- HECTD4 (HECT domain E3 ubiquitin protein ligase 4)
- POLDIP2 (DNA polymerase delta interacting protein 2)
- RCC1 (regulator of chromosome condensation 1)
- KRTAP5-7 (keratin associated protein 5-7)
- ERBB3 (erb-b2 receptor tyrosine kinase 3)
- CEACAM20 (CEA cell adhesion molecule 20)
- QRICH2 (glutamine rich 2)
- PARP4 (poly(ADP-ribose) polymerase family member 4)
- AURKB (aurora kinase B)
- MSI1 (musashi RNA binding protein 1)
- COL4A5 (collagen type IV alpha 5 chain)
- ANKRD13D (ankyrin repeat domain 13D)
- STK11IP (serine/threonine kinase 11 interacting protein)
- FUNDC1 (FUN14 domain containing 1)
- NTRK3 (neurotrophic receptor tyrosine kinase 3)
- FLNC (filamin C)
- FRG2B (FSHD region gene 2 family member B)
- TBC1D1 (TBC1 domain family member 1)
- BRD4 (bromodomain containing 4)
- KIAA0319 (KIAA0319)
- SCN7A (sodium voltage-gated channel alpha subunit 7)
- SPTA1 (spectrin alpha, erythrocytic 1)
- APMAP (adipocyte plasma membrane associated protein)
- EPB41L2 (erythrocyte membrane protein band 4.1 like 2)
- MAP2K4 (mitogen-activated protein kinase kinase 4)
- ADAMTS19 (ADAM metallopeptidase with thrombospondin type 1 motif 19)
- NOL4L (nucleolar protein 4 like)
- RYR3 (ryanodine receptor 3)
- TPTE2 (transmembrane phosphoinositide 3-phosphatase and tensin homolog 2)
- VPS33B (VPS33B late endosome and lysosome associated)

Study: PMC8034139
